Organism: Homo sapiens
Source: ChEA3 tissue library, circulatory
Content: genes co-expressed with the factor in samples of this tissue

Co-expressed genes (300):
RBM33, ATXN7, SCAF8, PARP6, PPM1B, KMT2A, C21orf91, AFF4, WAC, TTBK2, TMEM192, MED13L, CEP95, FAM13B, DENND6A, ZNF480, RCOR3, EPC2, ASB4, CPEB3, CFAP69, MLLT10, MYSM1, ZNF233, TPH2,
PAXIP1, LATS1, SPEF2, TET2, ADAM32, POU2F1, BRAF, SEPSECS, LDHAL6CP, ZDHHC17, LRCH1, LGALS8, SOS1, UBN2, FAM135A, TEX10, REPS1, PIAS1, STK33, CCDC122, ZNF782, WHAMMP2, NUFIP2, BICRAL, KANSL1L,
USF3, FAM76B, CYP46A1, LRRTM2, CNTLN, MSL2, RBM28, LRRFIP2, ZSCAN30, TRAPPC3L, SPATA6, SRD5A1, MKLN1, KMT2C, NR2C2, NFAT5, MRRF, TRIM33, STRN, IFNW1, ZNRF2, NFXL1, FMR1, CCDC171, CYP4F11,
GPATCH8, ZNF44, PRDM2, FNTA, NXNL2, ZDHHC15, DYRK1A, CEP112, SMG1, ZNF200, POU5F2, UGT1A7, SIN3A, KMT5B, ZBTB44, RPAP2, DNAJC24, BMS1P1, QKI, LHFPL5, SYN3, TRIM4, SCLT1, RP11-437B10.1, ZNF621,
RP11-749H20.3, EFCAB6, GARNL3, PHC3, VNN3P, PPM1A, DSC2, KCNT2, NHLRC2, CCDC148, SERPINA10, RP5-1021I20.4, ATAD2B, PCDHA4, MED13, POGZ, XRCC2, RP11-157K17.5, JAK2, KCNJ13, PTCD2, KLHL15, KIAA0825, FAM120C, PTBP2,
TUT4, MUC20, HIPK3, PRDM5, CCDC30, TFDP2, NOPCHAP1, HECTD2, KDM7A, ZNF37A, LASP1NB, ZNF800, CLMN, DELEC1, RBMS1, EP300, RICTOR, NCBP3, GAB1, TEX9, EPPIN, TAC4, WNK1, AC092881.1, ATP10B,
SZT2, CERS6, CYB5R4, HELZ, CDKL5, ZNF529, ZNF280D, MTRNR2L8, CTDSPL2, LUC7L2, DGKH, ZNF638, B4GALNT2, HTN1, MAPKAPK5, HNRNPU, EFHC1, NUDT16L2P, CHRNA2, ASCC1, LNPEP, STK3, PLEKHA5, RP11-504P24.3, RAB21,
GATAD1, ARHGAP26, AP002962.1, CYB5R5, DDHD1, KTN1, CCDC125, XAF1, FAM241A, SLC25A36, KLF11, GOLGA2P5, LPP, GLB1L3, BLOC1S6, KLRD1, TEX35, STX17, CD180, FGF13, BCLAF3, NEDD4, ZNF736, ATE1, OGA,
ACSM2A, TUBE1, DDI2, CTD-2311M21.2, GCFC2, ZNF91, DYNC2I1, RAB11FIP2, INO80D, TAF9B, DPY19L2P2, DHFR2, PKHD1, GRIA1, ARID1B, NTRK3, CCDC144A, DCUN1D2, AC024560.3, ORC4, MBD5, CAPS2, CARINH, TAOK1, ZBTB25,
LCLAT1, MFSD6, EIF4E3, INTU, ZNF750, RGSL1, ZC3H11A, PDE6A, RNPC3, SPATA6L, UNC13C, HINFP, N4BP2L2, RP11-47I22.4, USP37, CYSLTR2, LRCH3, ODF2L, ZNF441, MITF, ATXN2, KCNV1, KIAA2012, KAT6A, ZNF471,
UBXN2B, MIPOL1, RP11-484L7.2, U2SURP, UTS2B, TIGD1, RBM27, ABCC9, MTRFR, RP11-539G18.1, FRK, OTULIN, MTND2P2, CCDC144BP, KIAA1328, L2HGDH, UBXN7, CECR7, POTEC, ZNF37BP, CLN5, ABO, PTGR2, PDE7A, MTND4P32,
MRE11, NEMP2, ZNF780B, PPP2R3A, C4BPB, MAK, OTUD4, TMEM45A, LARP1B, IGFL2, HELB, ANGEL2, SECISBP2, SPAG9, DIP2C-AS1, CREBZF, MSI2, ANKRD20A19P, TET1, RBAK, RP1-223H12.5, ASPA, EFCAB13, CCDC169, PGBD2

Transcription factor: FOXJ3 (forkhead box J3)
